Organism: Homo sapiens
Source: TargetScanHuman 8.0
Method: default predictions from seed matches in 3' UTRs; a lower score predicts stronger repression

Cumulative weighted context++ score -0.4 or lower (9):
- NFU1 (NFU1 iron-sulfur cluster scaffold)
- ADGRL2 (adhesion G protein-coupled receptor L2)
- PDIA5 (protein disulfide isomerase family A member 5)
- CATSPERT (catsper channel auxiliary subunit tau)
- NOTUM (notum, palmitoleoyl-protein carboxylesterase)
- TRAPPC3L (trafficking protein particle complex subunit 3L)
- AC015987.2
- METAP1 (methionyl aminopeptidase 1)
- TES (testin LIM domain protein)

Score from -0.4 to -0.2 (42):
ABHD13, AC140061.12, AHCYL1, AP5M1, ATP13A3, B4GALT5, BEND6, CCDC178, CD274, CNIH1, CYB5D1, EIF4H, ELOVL3, FAM229A, G3BP1, GJA1, HS6ST3, HTR2C, IPPK, JAZF1, KLHL31, LMO3, MID1IP1, MOSPD1, NFYB,
NLGN1, NOVA1, OCIAD1, PAFAH2, PRKD1, ROS1, RPL36A-HNRNPH2, S100A14, SAE1, SAP30L, SRSF10, STX12, TERF1, TMCC3, UBE2D2, UBR3, YIPF6

Score weaker than -0.2, or not scored (220):
CACNA1C, TMEM170B, TRPS1, USP8, SHCBP1, RC3H1, FOXO3, AMER1, SRP19, INHBB, SMAD6, FAM114A1, WASF2, CCDC171, FAM168B, PCF11, DNAJC6, PTGR3, HAPSTR1, SPATA13, DGKH, CPNE4, CDC20B, ACSBG1, TAF1D,
UBXN4, CLMN, ZNF10, MED7, BCAT1, OCIAD2, MBNL3, VTCN1, EEF1A1, KMT5B, STRN, RAB22A, ALG6, CORO2A, CA12, RASA2, BCL2, ZNF660, NUAK1, ADAM7, PLAG1, TAF1, EGR3, PARD6B, LONRF3,
PLEKHM1, KRR1, TMEM33, EXPH5, SP1, BAZ2B, LIMD2, RAD9B, C1orf21, HMGCS1, ETFBKMT, LINC02873, KLHL29, PTRH2, RAP1A, ACVR1C, SH3D19, TNS1, GP5, ARHGAP19, CD47, ZNF790, XRN1, BHLHE41, KCTD3,
B3GALT1, DNAJB4, SNX2, B3GAT2, KPNA4, SP3, CMTR2, MTHFD1, PMM2, ATG7, FZD4, MELK, RBBP6, MRRF, ZNF618, STX7, NFYA, BNIP2, NAA35, GABRR2, GPR155, ZBTB10, GPX2, CDC5L, PDPK1,
NSUN3, MYO9A, BMP2, GRPEL2, NABP1, BFAR, SHTN1, PIK3R3, SLC23A2, SLF1, MXI1, SLC35F5, AIFM1, RP11-382J12.1, PTPRJ, APBB2, NWD2, CFTR, WAC, NDFIP1, KCNN3, R3HDM1, STAT1, QSER1, VPS37A,
CDC73, RAG1, PLAGL2, MALSU1, TNPO1, C6orf62, LNPEP, XPR1, DDX3X, B4GALT7, SIM1, PAPLN, PHACTR4, SLBP, GK5, LSM11, YTHDF3, FUT9, PRDM12, ZBTB20, CAMK1D, RCOR1, TMTC3, SH3PXD2A, VAPB,
SERINC1, EXT1, WIPF1, SEPTIN11, EMC7, CPM, NECTIN4, AMD1, NETO2, SRSF12, CASD1, XIAP, RASAL2, GRM5, ETNK1, CAND1, GPR75, SPRY3, CALCOCO2, MAPK6, AZIN1, ZFC3H1, PRXL2A, TMEM106B, MGAT2,
SEPSECS, BTRC, GXYLT2, DNAJC3, LRRTM3, CYP20A1, FAXC, RNF149, AAK1, ENAH, APP, FOXB1, SYT12, PFDN4, SEC63, CREBZF, COL24A1, KLHL14, PDE12, CSMD3, FOXK2, PSME1, RPS6KA3, PBX1, ZNF292,
TYRP1, MYCBP, CNNM4, PTCHD1, SLC66A3, DENND5B, PAX6, OGT, NUFIP2, FTO, KCNH1, CCNT1, RNF115, TTC33, ARMC10, SLC4A8, TRIM8, HYCC2, ZNF281, SEMA3A

microRNA family: miR-382-3p (seed AUCAUUC)
Members: hsa-miR-382-3p AAUCAUUCACGGACAACACUU
